Organism: Danio rerio
Source: Gene Ontology annotations
Aspect: molecular function
Evidence codes: IEA electronic annotation; ISS sequence or structural similarity

Genes annotated directly (1):
- cdadc1: enables, IEA; ISS

GO term: dCTP deaminase activity
Catalysis of the reaction: dCTP + H2O + H+ = dUTP + NH4+.
Identifier: GO:0008829
Parent terms: is a hydrolase activity, acting on carbon-nitrogen (but not peptide) bonds, in cyclic amidines; is a deaminase activity
